Organism: Homo sapiens
Source: Gene Ontology annotations
Aspect: molecular function
Evidence codes: EXP inferred from experiment; IDA direct assay; IEA electronic annotation

Genes annotated directly (1):
- AKR1C4: enables, EXP PMID:2187532; IDA PMID:2427522; IEA

GO term: chlordecone reductase activity
Catalysis of the reaction: chlordecone alcohol + NADP+ = chlordecone + H+ + NADPH.
Identifier: GO:0047743
Parent terms: is a oxidoreductase activity, acting on the CH-OH group of donors, NAD or NADP as acceptor
